microRNA set: NONHSAG006759
Species: Homo sapiens
Database: miEAA, NPInter precursor

microRNAs (1):
hsa-mir-451a
